Yellow fever virus 17D: curated Gene Ontology annotations
Source: UniProt-GOA
Evidence codes: EXP inferred from experiment; IDA direct assay; IMP mutant phenotype; ISS sequence or structural similarity

5'-3' RNA polymerase activity (molecular function, GO:0034062)
- P03314 (Genome polyprotein): enables, EXP PMID:16051820

mRNA 5'-cap (guanine-N7-)-methyltransferase activity (molecular function, GO:0004482)
- P03314: enables, IDA PMID:19850911

methyltransferase cap1 activity (molecular function, GO:0004483)
- P03314: enables, IDA PMID:19850911

ribonucleoside triphosphate phosphatase activity (molecular function, GO:0017111)
- P03314: enables, EXP PMID:16051820

extracellular region (cellular component, GO:0005576)
- P03314: located in, ISS

host cell cytoplasm (cellular component, GO:0030430)
- P03314: located in, ISS

host cell endoplasmic reticulum membrane (cellular component, GO:0044167)
- P03314: located in, EXP PMID:15507646; located in, EXP PMID:3008425; located in, ISS

host cell nucleus (cellular component, GO:0042025)
- P03314: located in, ISS

viral envelope (cellular component, GO:0019031)
- P03314: part of, IMP PMID:24678844

virion membrane (cellular component, GO:0055036)
- P03314: located in, EXP PMID:15507646

receptor-mediated virion attachment to host cell (biological process, GO:0046813)
- P03314: involved in, IDA PMID:41162706

symbiont-mediated suppression of host RNAi-mediated antiviral immune response (biological process, GO:0140533)
- P03314: involved in, IDA PMID:27849599

symbiont-mediated suppression of host type I interferon-mediated signaling pathway (biological process, GO:0039502)
- P03314: involved in, IDA PMID:25211074; involved in, IDA PMID:15956546

viral budding from endoplasmic reticulum membrane (biological process, GO:0046762)
- P03314: involved in, IDA PMID:15507646
